Organism: Homo sapiens
Source: Probes & Drugs

Targets (4):
- FBXO3 (F-box protein 3): biochemical pActivity 5.3
- FFP: biochemical pActivity 4.4
- FTL (ferritin light chain): biochemical pActivity 4.4
- RORC (RAR related orphan receptor C): biochemical pActivity 6.25

Compound: WAY-627635
